Phenotype: Mixed demyelinating and axonal polyneuropathy
Species: Homo sapiens
Database: Human Phenotype Ontology gene annotations
Identifier: HP:0007327
Parent terms: is a Peripheral neuropathy; is a Abnormal myelination

Genes with this phenotype in their diseases (19):
- MT-TS2 (mitochondrially encoded tRNA serine 2 (AGU/C)): MELAS (ORPHA:550, occasional)
- MT-TW (mitochondrially encoded tRNA tryptophan): MELAS (ORPHA:550, occasional)
- MT-ND6 (mitochondrially encoded NADH dehydrogenase 6): MELAS (ORPHA:550, occasional)
- MT-TH (mitochondrially encoded tRNA histidine): MELAS (ORPHA:550, occasional)
- NEFL (neurofilament light chain): Charcot-Marie-Tooth disease type 1F (ORPHA:101085, frequent)
- MT-CO2 (mitochondrially encoded cytochrome c oxidase II): MELAS (ORPHA:550, occasional)
- ATP7B (ATPase copper transporting beta): Wilson disease (OMIM:277900)
- MT-TF (mitochondrially encoded tRNA phenylalanine): MELAS (ORPHA:550, occasional)
- MT-CO1 (mitochondrially encoded cytochrome c oxidase I): MELAS (ORPHA:550, occasional)
- MORC2 (MORC family CW-type zinc finger 2): Autosomal dominant Charcot-Marie-Tooth disease type 2Z (ORPHA:466768, very frequent)
- ARHGAP19 (Rho GTPase activating protein 19): Charcot-Marie-Tooth disease type 2KK (OMIM:621466, 2/2)
- MT-TS1 (mitochondrially encoded tRNA serine 1 (UCN)): MELAS (ORPHA:550, occasional)
- SCO2 (synthesis of cytochrome C oxidase 2): cardioencephalomyopathy, fatal infantile, due to cytochrome c oxidase deficiency 1 (OMIM:604377, 1/1)
- MT-CO3 (mitochondrially encoded cytochrome c oxidase III): MELAS (ORPHA:550, occasional)
- MT-TQ (mitochondrially encoded tRNA glutamine): MELAS (ORPHA:550, occasional)
- MT-ND4 (mitochondrially encoded NADH dehydrogenase 4): MELAS (ORPHA:550, occasional)
- MT-ND1 (mitochondrially encoded NADH dehydrogenase 1): MELAS (ORPHA:550, occasional)
- MT-TL1 (mitochondrially encoded tRNA leucine 1 (UUA/G)): MELAS (ORPHA:550, occasional)
- MT-ND5 (mitochondrially encoded NADH dehydrogenase 5): MELAS (ORPHA:550, occasional)
